Organism: Drosophila melanogaster
Source: Gene Ontology annotations
Aspect: biological process
Evidence codes: IDA direct assay; IMP mutant phenotype

Genes annotated directly (7):
- beta4GalNAcTB (beta1,4-N-acetylgalactosaminyltransferase B): involved in, IMP PMID:17498683; IDA PMID:19139268
- GlcT (Glucosylceramide synthase): involved in, IMP PMID:15210713; IMP PMID:21550991
- GABPI (beta4GalNAcTB pilot): involved in, IMP PMID:19139268
- alpha4GT1 (alpha1,4-galactosyltransferase 1): involved in, IDA PMID:15130086; IDA PMID:17498683; IMP PMID:20176925
- beta4GalNAcTA (beta1,4-N-acetylgalactosaminyltransferase A): involved in, IMP PMID:17498683; IDA PMID:19139268
- egh (egghead): involved in, IDA PMID:12454022; IDA PMID:15611100
- brn (brainiac): involved in, IDA PMID:12130651; IDA PMID:15611100

GO term: arthro-series glucosylceramide biosynthetic process
The chemical reactions and pathways resulting in the formation of arthro-series glucosylceramides that begins with the synthesis of a tetrasaccharide core GalNAc-beta-1,4-GlcNAc-beta-1,3-Man-beta-1,4Glc-ceramide. This core can be further elongated with the sequential addition of various carbohydrate units.
Identifier: GO:0140269
Parent terms: is a glycosphingolipid biosynthetic process
